Organism: Mus musculus
Source: Alliance of Genome Resources curated wild-type expression
Aspect: anatomical structure

Genes expressed here (16):
- Fut4 (fucosyltransferase 4): (TS24, immunohistochemistry) PMID:6113181
- Lama2 (laminin, alpha 2): (TS24, immunohistochemistry) PMID:10625553
- Spint2 (serine protease inhibitor, Kunitz type 2): (TS23, RNA in situ) PMID:17452023
- Lamb1 (laminin B1): (TS24, immunohistochemistry) PMID:10625553
- Atp1b1 (ATPase, Na+/K+ transporting, beta 1 polypeptide): (TS23, RNA in situ) PMID:21267068
- Gpx3 (glutathione peroxidase 3): (TS24, RNA in situ) PMID:21948268
- Sim1 (single-minded family bHLH transcription factor 1): (TS23, RNA in situ) PMID:16545622
- Umod (uromodulin): (TS23, RNA in situ) PMID:18618131
- Emilin1 (elastin microfibril interfacer 1): (TS23, RNA in situ) PMID:21267068
- Tff3 (trefoil factor 3, intestinal): (TS23, immunohistochemistry) PMID:28485250; (TS24, immunohistochemistry) PMID:28485250
- Hoxa10 (homeobox A10): (TS23, RNA in situ) PMID:21267068
- Cdhr1 (cadherin-related family member 1): (TS23, RNA in situ) PMID:21267068
- Fhod3 (formin homology 2 domain containing 3): (TS23, RNA in situ) PMID:21267068
- Spp1 (secreted phosphoprotein 1): (TS23, RNA in situ) PMID:18618131
- Rmp64 (ribonuclease MRP subunit p64): (TS23, RNA in situ) PMID:21267068
- Insrr (insulin receptor-related receptor): (TS23, RNA in situ) PMID:21267068

Further genes annotated to more specific terms (1):
Pipox

Structure: medullary renal tubule
Identifier: EMAPA:31414
Parent terms: part of immature loop of Henle
Child terms with annotated genes: straight limb of immature loop of Henle (1)
